Relations of Homo sapiens CNOT3 in curated interaction databases, through Pathway Commons

CNOT3 interacts with ABCF3 (BioGRID) [PMID 33961781]; AGO2 (BioGRID) [PMID 29395067]; ANKRD17 (BioGRID) [PMID 29395067]; ANXA2R (IntAct/BioGRID) [PMID 30833792]; APEX1 (BioGRID) [PMID 28986522]; AR (BIND) [PMID 16137620]; ATF2 (BIND) [PMID 15546613]; ATG16L1 (BioGRID) [PMID 37689310]; BAG2 (BioGRID) [PMID 33961781]; BLVRA (BIND) [PMID 16137620]; BTG3 (BioGRID) [PMID 33961781]; C9orf78 (BioGRID) [PMID 35241646]; CALR (IntAct) [PMID 32814053]; CAND1 (HPRD) [PMID 12207886]; CAND2 (BioGRID/HPRD) [PMID 12207886]; CAPRIN1 (BioGRID) [PMID 29395067]; CAPZA1 (BioGRID) [PMID 33961781]; CAPZA2 (IntAct/BioGRID) [PMID 26186194, 28514442, 33961781]; CAPZB (BioGRID) [PMID 33961781, 35271311]; CARM1 (BIND) [PMID 16137620]; CCNH (BioGRID) [PMID 33961781]; CDC5L (IntAct) [PMID 20467437]; CDC6 (BIND) [PMID 16109380]; CEP152 (IntAct/BioGRID) [PMID 26638075]; CEP170 (IntAct) [PMID 35709258].
CNOT3 interacts with CEP85 (BioGRID) [PMID 29395067]; CFTR (IntAct) [PMID 36012204]; CIRBP (BioGRID) [PMID 22939629]; CLDN11 (BIND) [PMID 15924147]; CNOT1 (IntAct/DIP/BioGRID/HPRD) [PMID 16778766, 21984185, 22939629, 26344197, 26496610, 29395067 and 3 more]; CNOT10 (DIP/BioGRID) [PMID 21984185, 33961781, 35831314]; CNOT11 (IntAct/BioGRID) [PMID 28514442, 33961781]; CNOT2 (IntAct/DIP/BioGRID/HPRD) [PMID 16189514, 16778766, 20211142, 21984185, 26344197, 26496610 and 5 more]; CNOT4 (BioGRID) [PMID 30692204, 35831314]; CNOT6 (IntAct/BioGRID) [PMID 17452450, 33961781]; CNOT6L (IntAct/DIP/BioGRID) [PMID 17452450, 21984185, 29395067, 33961781]; CNOT7 (IntAct/DIP/BioGRID) [PMID 21984185, 26186194, 26344197, 28514442, 29395067, 33961781]; CNOT8 (IntAct/BioGRID/HPRD) [PMID 10637334, 16778766, 33961781]; CNOT9 (DIP/BioGRID) [PMID 21984185, 22939629, 26344197, 29395067, 33961781]; CNTROB (IntAct/BioGRID) [PMID 26638075]; CPEB1 (IntAct/BioGRID) [PMID 35140242]; CPEB4 (BioGRID) [PMID 29395067]; CREBBP (BIND/HPRD) [PMID 15752756, 15829968]; CTNNB1 (BIND) [PMID 15829968]; CTTN (BioGRID) [PMID 35271311]; DAZL (BioGRID) [PMID 29395067]; DCP1A (BioGRID) [PMID 29395067]; DDX3X (BioGRID) [PMID 29395067]; DDX6 (BioGRID) [PMID 29395067]; DISC1 (IntAct) [PMID 31413325].
CNOT3 interacts with DLST (IntAct) [PMID 32814053]; DRG1 (BioGRID) [PMID 35271311]; DYRK1A (BioGRID) [PMID 30773093]; E2F4 (BIND) [PMID 11799067, 15525513, 15782160]; EGLN3 (BioGRID) [PMID 26972000]; EIF4A1 (BioGRID) [PMID 29395067]; EIF4ENIF1 (BioGRID) [PMID 29395067]; ENTR1 (BioGRID) [PMID 29395067]; EP300 (BIND/BioGRID) [PMID 16137620, 33961781]; ESR1 (IntAct/BioGRID) [PMID 31527615]; ESR2 (BioGRID) [PMID 29509190]; FAM120C (BioGRID) [PMID 29395067]; FANCD2OS (BioGRID) [PMID 33961781]; FHL2 (BioGRID) [PMID 33961781]; FUBP3 (BioGRID) [PMID 29395067]; FXR2 (BioGRID) [PMID 29395067]; GADD45B (IntAct/BioGRID) [PMID 28514442, 33961781]; GARRE1 (BioGRID) [PMID 29395067]; GLI2 (IntAct/BioGRID) [PMID 35140242]; GLI3 (IntAct/BioGRID) [PMID 35140242]; GPBP1L1 (BioGRID) [PMID 33961781]; HELZ (BioGRID) [PMID 29395067]; HMGA1 (BIND) [PMID 15924147]; HNF4A (BIND) [PMID 14988562]; HNRNPLL (BioGRID) [PMID 22939629].
CNOT3 interacts with HSPA8 (BioGRID) [PMID 27684187]; HTT (IntAct/BioGRID) [PMID 25959826]; ID3 (IntAct/BioGRID) [PMID 18255255]; JUN (BIND) [PMID 15546613]; KAT5 (BIND) [PMID 15829968]; LSM14A (BioGRID) [PMID 29395067]; MAGEA9 (BioGRID) [PMID 33961781]; MAGEA9B (BioGRID) [PMID 33961781]; MAP2K2 (BioGRID) [PMID 33961781]; MARCKS (BioGRID) [PMID 30942445]; MARF1 (BioGRID) [PMID 29395067]; MBD3 (BIND) [PMID 14633992]; MCM5 (BIND) [PMID 16109380]; MECP2 (BIND) [PMID 14633992]; MED1 (BIND) [PMID 16137620]; MEX3A (BioGRID) [PMID 36112059]; MEX3B (BioGRID) [PMID 29395067]; MEX3C (BioGRID) [PMID 26471122]; MINK1 (IntAct/BioGRID) [PMID 32707033, 33961781]; MKRN2 (BioGRID) [PMID 29395067]; MMP7 (IntAct/BioGRID) [PMID 26186194, 28514442, 33961781]; MNAT1 (BioGRID) [PMID 33961781]; NANOS1 (BioGRID) [PMID 24736845, 33961781]; NANOS2 (IntAct/BioGRID) [PMID 24736845, 28514442, 33961781]; NANOS3 (BioGRID) [PMID 24736845].
CNOT3 interacts with NCOA1 (BIND) [PMID 16137620]; NCOA2 (BIND) [PMID 16137620]; NCOA3 (BIND) [PMID 16137620]; NCS1 (IntAct/BioGRID) [PMID 28514442, 33961781]; NEK7 (IntAct) [PMID 32814053]; NINL (IntAct/BioGRID) [PMID 26638075]; NLK (IntAct/BioGRID) [PMID 23602568]; NTRK1 (BioGRID) [PMID 25921289]; OAT (IntAct/BioGRID) [PMID 30021884]; OBI1 (BioGRID) [PMID 29395067, 33961781, 34887419]; ORC1 (BIND) [PMID 16109380]; ORC2 (BIND) [PMID 15910003, 16109380]; ORC4 (BIND) [PMID 16109380]; PABPC1 (BioGRID) [PMID 29395067]; PABPN1L (BioGRID) [PMID 33961781]; PAIP1 (BioGRID) [PMID 29395067]; PAN2 (DIP) [PMID 21984185]; PATL1 (BioGRID) [PMID 29395067]; PDK4 (IntAct/BioGRID) [PMID 32707033]; PECAM1 (IntAct) [PMID 32814053]; PIK3CA (BioGRID) [PMID 27684187]; PLEKHA4 (BioGRID) [PMID 31091453]; POLR2A (BIND) [PMID 15899964]; PRKN (BioGRID) [PMID 35256949]; PRRC2A (BioGRID) [PMID 29395067].
CNOT3 interacts with PUM1 (BioGRID) [PMID 29395067]; R3HDM2 (BioGRID) [PMID 29395067]; RAVER1 (BioGRID) [PMID 33961781]; RBL2 (BIND) [PMID 15525513]; RBMS1 (BioGRID) [PMID 29395067]; RC3H1 (BioGRID) [PMID 23663784, 26170170, 29395067, 30209976]; RC3H2 (BioGRID) [PMID 23663784, 30209976]; RIBC1 (IntAct/BioGRID) [PMID 28514442, 33961781]; RNF214 (BioGRID) [PMID 29395067]; RPS20 (BioGRID) [PMID 34079125]; RPSA2 (BioGRID) [PMID 33961781]; RUNX1 (IntAct) [PMID 35914814]; RUVBL1 (BIND) [PMID 15829968]; SAMD4B (BioGRID) [PMID 29395067]; SCGN (BioGRID) [PMID 33961781]; SERBP1 (BioGRID) [PMID 34079125]; SERPINB13 (BIND) [PMID 15829968]; SMARCB1 (IntAct) [PMID 30108113]; SMG6 (BioGRID) [PMID 29395067]; SMG7 (BioGRID) [PMID 29395067]; SNX27 (BioGRID) [PMID 34315543]; SOX2 (IntAct/BioGRID) [PMID 23667531]; SP1 (BIND) [PMID 15838506]; SRRM1 (BioGRID) [PMID 16159877]; STIL (IntAct/BioGRID) [PMID 26638075].
CNOT3 interacts with STK38L (IntAct) [PMID 30108113]; TAF1 (BIND) [PMID 15899964, 15988478]; TAGLN (IntAct) [PMID 32774160]; TANK (IntAct/BioGRID) [PMID 30561431]; TAX1BP1 (BioGRID) [PMID 33545068]; TBP (BIND) [PMID 16137620]; TDRD3 (BioGRID) [PMID 29395067]; TEX13A (IntAct/BioGRID) [PMID 28514442, 33961781]; TMEM131 (BioGRID) [PMID 33961781]; TNKS1BP1 (IntAct/BioGRID) [PMID 33787085, 33961781, 35831314]; TNRC6A (BioGRID) [PMID 21981923, 21984185, 28813667, 29395067]; TNRC6B (BioGRID) [PMID 21981923, 29395067]; TNRC6C (IntAct/DIP/BioGRID) [PMID 21981923, 21984184, 21984185, 29395067]; TOB1 (IntAct/BioGRID) [PMID 18377426, 28514442, 33961781]; TOB2 (BioGRID) [PMID 33961781]; TP53 (BIND) [PMID 16009130]; TP73 (BIND) [PMID 15893728]; TRIM24 (BioGRID) [PMID 35803934]; TRIM67 (BioGRID) [PMID 36215168]; TSSC4 (BioGRID) [PMID 33961781]; UBAP2L (BioGRID) [PMID 29395067]; UHMK1 (IntAct/BioGRID) [PMID 32707033]; UNK (BioGRID) [PMID 29395067]; VCP (IntAct) [PMID 32814053]; XPO1 (BioGRID) [PMID 26673895].
CNOT3 interacts with XRCC5 (BIND) [PMID 15910003]; YTHDF1 (BioGRID) [PMID 29395067]; YTHDF2 (BioGRID) [PMID 29395067]; YTHDF3 (BioGRID) [PMID 29395067]; ZC3H7A (BioGRID) [PMID 29395067, 30995489]; ZC3HAV1 (BioGRID) [PMID 29395067]; ZFP36 (BioGRID) [PMID 29395067]; ZRANB1 (BioGRID) [PMID 35944360].
CNOT3 is affected by divalent metal cation (IntAct) [PMID 14681455, 19558367, 24121232, 31320642, 33138308]; magnesium(2+) (IntAct) [PMID 14681455, 19558367, 24121232, 31320642, 33138308].
CNOT3 is in a complex with CNOT1 (IntAct/CORUM) [PMID 14681455, 19558367, 23232451, 24121232, 31320642, 33138308]; CNOT10 (IntAct/CORUM) [PMID 14681455, 19558367, 23232451, 24121232, 31320642, 33138308]; CNOT11 (IntAct/CORUM) [PMID 14681455, 19558367, 23232451, 24121232, 31320642, 33138308]; CNOT2 (IntAct/CORUM) [PMID 14681455, 19558367, 23232451, 24121232, 31320642, 33138308]; CNOT4 (IntAct) [PMID 14681455, 19558367, 24121232, 31320642, 33138308]; CNOT6 (IntAct/CORUM) [PMID 14681455, 19558367, 23232451, 24121232, 31320642, 33138308]; CNOT6L (IntAct/CORUM) [PMID 14681455, 19558367, 23232451, 24121232, 31320642, 33138308]; CNOT7 (IntAct/CORUM) [PMID 14681455, 19558367, 23232451, 24121232, 31320642, 33138308]; CNOT8 (IntAct/CORUM) [PMID 14681455, 19558367, 24121232, 31320642, 33138308]; CNOT9 (IntAct/CORUM) [PMID 14681455, 19558367, 23232451, 24121232, 31320642, 33138308]; TNKS1BP1 (IntAct/CORUM) [PMID 14681455, 19558367, 24121232, 31320642, 33138308].